# L-serine biosynthetic process

Organism: Rattus norvegicus
Source: Gene Ontology annotations
Aspect: biological process
Evidence codes: IBA biological aspect of ancestor; IEA electronic annotation; ISO sequence orthology; ISS sequence or structural similarity

The chemical reactions and pathways resulting in the formation of L-serine.

Genes annotated directly (3):
- Phgdh (phosphoglycerate dehydrogenase): involved in, IEA; ISO
- Psph (phosphoserine phosphatase): involved in, IEA; ISS; IBA; ISO
- Psat1 (phosphoserine aminotransferase 1): involved in, IEA; ISO

Identifier: GO:0006564
Synonyms: L-serine anabolism; L-serine biosynthesis; L-serine formation; L-serine synthesis
Parent terms: is a L-serine metabolic process; is a serine family amino acid biosynthetic process; is a proteinogenic amino acid biosynthetic process
